abnormally decreased number of cilium in the multiciliated epidermal cell
Xenopus laevis, Xenbase phenotype annotations

The presence of a reduced number of cilium in the multiciliated epidermal cell.

Identifier: XPO:0133475
Synonyms: Reduced number of cilium in the multiciliated epidermal cell

Genes whose perturbation gives this phenotype (3):
- cfap53.L (cilia and flagella associated protein 53 L homeolog): morpholino injection PMID:26538025
- htt.L (huntingtin L homeolog): morpholino injection PMID:26192473
- htt.S (huntingtin S homeolog): morpholino injection PMID:26192473
